PMC8101183-12864 2021 7608 MOESM1 ESM.xlsx-ESC VS OFF UP-Table S4c Upregulated Genes In ESCAPED ESC HBEC CDC6 Tet-ON Cells
Homo sapiens, Enrichr library Rummagene signatures

Study: PMC8101183
Set type: gene sets mined from supplementary tables of open-access papers
Resource: https://rummagene.com/

Labelled up (1818):
RPA1, EID1, E2F7, TJP2, KRT6B, FAR2, GBP5, TLN2, ITGA6, CCNE2, ARHGDIA, EXOSC10, ABRACL, PLSCR4, INSIG1, FEN1, MNMIP1, ISOC1, ECD, DENND1B, ARPC5, SGO2, HMGN5, SLC27A6, SUMF1,
MCRIP1, FBXO5, KCNMB4, ASPM, CENPM, BDH1, ERGIC2, GSDMD, SNRPD2, KIFAP3, TRA2B, PDK3, RBX1, GABPA, VAMP4, MYL9, FAP, RFC3, S1PR3, MDM2, STON2, ZIK1, COA6, SFRP1, SCN2A,
NMI, LYPLA2, RBMS3, KCTD4, CENPK, MFAP2, ADAM21, ZNF665, LDAH, PRUNE1, HMGB1, ACAT2, TOPBP1, TRIP13, CCT2, NECTIN3, CPAP, PSMD2, EFCAB11, VARS2, ESM1, PASK, BTN2A3P, PXMP2, XRCC5,
CLSPN, PRICKLE2, CEACAM1, ELAPOR2, SYNJ2, FASN, IMP3, TIPE1, CPNE8, DOCK7, LAP3, ZNF160, CETN2, ANLN, RIT1, NXT2, AADAT, MYL6, LRFN5, UFD1, MCUB, LTBP1, PABIR2, SRBD1, TRO,
COL12A1, PMVK, MSH2, CNN3, RAD54B, SPC25, DLX1, PSMB1, NEDD4, L3MBTL3, FZD4, WEE1, NAP1L2, PCDH9, ANP32E, C5, NMU, KIF18B, NLRP7, CEP170, FANCL, CD1D, VASH2, POLM, CDCA3,
SLITRK5, GULP1, DUT, PFKP, ZNF354C, DLGAP5, ADH5, USP5, GLMP, CCNE1, SMC4, ORC3, KIF4B, EPHX4, PSMD4, ADGRB3, S100A13, AJM1, ATP5F1C, DNAJC9, TRIM14, NEK2, CENPL, EML6, EXOSC9,
SP140, ADGRF1, TTLL7, ENPP4, ARHGEF28, CKS1B, PSG1, PON2, CHODL, EPG5, SFXN3, SAMHD1, GCOM1, KCNQ3, WWTR1, IL31RA, CNPY4, SESTD1, EXOSC3, IRF7, MIS18A, KIF2C, CACYBP, PSG9, CIT,
NFKBIZ, H2AZ1, PHF20L1, BANK1, RRP7A, MAGOHB, SYNE1, ANO4, LOXL2, VEPH1, CDC7, ECT2, TAGLN2, JAZF1, CENPC, METTL3, NUCKS1, PSMA2, CEACAM6, QSOX1, CHM, PRR11, UBE2Q1, SRRD, DOCK11,
H1-2, DPYSL2, SDK1, NUP62, SMYD3, HLA-DRB3, CFL1, TMSB10, BCL2A1, HERC4, LSM3, DBNL, BARD1, FDPS, TRAIP, RADX, TUBB, RGMB, CHSY3, NUSAP1, PYCR3, HIBCH, CIP2A, DDIAS, SLC38A6,
SLC25A44, APH1A, SP140L, MAD2L1, SPC24, KRT6A, PTTG2, TARS2, ZNF585A, WDR62, RAD54L, TMEM74B, NRG2, NEMP1, PRIM2, PCDHB6, ALDOC, PWWP3B, MATN3, DCK, TEAD2, RMI1, GPM6A, PPIF, CCSAP,
ITGB3BP, VRK1, TAF1A, SCARA3, GNL2, HSPA1B, STEAP1B, GOLGA4, MAML2, SNRPD1, RGL1, FAM184A, UBE2L5, GLMN, GALNT5, POLQ, SERPING1, CNP, RAB3GAP2, OGDH, TXNL4A, SPOCK1, MPDZ, ALG14, PRMT9,
NDUFB6, LYPD3, NAV3, UQCR10, PARP10, PPIA, SLC39A10, ITM2A, HGSNAT, ARHGEF26, SRPX, B3GLCT, ZBTB18, PCDH7, KIRREL1, TMCO1, CSE1L, SPRTN, SUV39H2, CHD1L, MSN, SPDL1, SYDE1, TEDC1, KHDRBS3,
CNGA1, UTP20, OAS2, SEMA3A, PRDM8, UBE2D3, RBL1, FAM81A, BOLA1, GJC1, PRDX1, DRG1, LRP3, KIF11, GBE1, MX1, SFXN2, NEGR1, ZNF506, RIGI, CNTN1, NSMCE2, ZNF735, ALDH1A3, ZFHX4,
CATSPERB, LNPK, TPR, MMS22L, NRM, BAG2, PCDHB13, SUOX, ALDH16A1, RAD51AP1, GNB1L, HCN3, CYP51A1, BUB1, ADAM28, CEP72, ARV1, VPS29, RECQL, SPAG5, MTFR2, KLHL22, CD59, LMO7, LY75,
CLN5, FSIP2, CSTF2T, OAS3, SRGN, NSD2, TUBB4B, PCGF6, PLIN3, ITPR2, CSRP2, ANK3, ABCA13, SNX27, BEX2, PPM1K, MCM5, VSIG1, HLA-DQB1, NT5E, SLC2A13, BLZF1, HDX, ACOT1, VANGL1,
CENPH, TRIM59, NDC1, AP1B1, TMEM165, ZNF704, GAB3, SNRK, XYLT1, UFC1, RNASEH2C, CRACD, TIMM21, HMGB3, SPARC, TUG1, FUOM, U2SURP, DIAPH1, VEGFC, NR3C2, SRGAP2, NCF2, ZSWIM5, ARL15,
NTNG1, TNFRSF11A, GINS3, BICC1, MALT1, PDE5A, NELL2, HLA-DOB, OIP5, CDCA4, MYZAP, NCAPG2, TP53BP2, HSPH1, BRCA2, PRRG1, ARHGAP25, UCHL5, PARP14, HLA-DQB2, ABCB10, PLOD2, IFITM2, TAGLN, PBX1,
MND1, NPTN, GLA, PARP9, MYBL1, JAKMIP2, PI4KA, PROS1, VPS25, AURKA, HDAC9, SNRNP200, PDE3B, RPA3, SGO1, PAPSS2, P3H3, NUP85, PIGM, TXNDC9, IVL, PIK3R4, NAPA, ZNF608, MKX,
NDUFA2, PRPS2, ELP4, ZNF679, UNC5C, SLC35F3, GNB3, RBPMS, ANXA5, MCL1, MMD, SKP2, TGM2, PCDHB14, FDFT1, NUP107, ARF1, NSL1, MYB, XRCC2, ADAMTS12, DNAJA1, PTTG3P, ECM1, ZFP14,
AEBP1, TOP2B, MCTP1, ELAC1, BST2, STAT2, UGCG, FANCA, OPN3, S100A7, SRPX2, MAPRE2, SCCPDH, CCT5, FOXM1, DYNC1I2, DNMT1, WDR17, ADNP2, ZFPM2, ANXA1, RTCB, PCDHB12, PSME2, GALNT1,
IRS1, SH3BP5L, ETNK1, RBBP9, PYGO1, ATP11C, TNS2, LPAR1, SRSF7, PPP2R2B, SAP30, SLC45A3, ITGA4, CCDC117, KIF22, GSTO2, CDK1, GLIPR1, NRSN2, GATB, ORC6, NADK2, STEAP1, CD83, CHAF1B,
COMMD4, FBXL2, DBI, MT1X, SUB1, IFIH1, CCN2, TRIM38, BCHE, SLC29A1, CCDC15, MGME1, FRMD4B, PLAU, ERCC1, GJA3, MACROH2A1, TTC38, CCDC69, CADM1, SLC39A1, CASP8AP2, TBCE, PSMD11, PSG7,
PRC1, SF3B4, BRSK2, PCDHA10, HASPIN, DARS2, SAP130, SMC1A, HPRT1, KCNJ15, DBF4, RPGRIP1L, S100A11, MAPRE1, RFC4, CFI, CARHSP1, PEX11B, TMPRSS11E, XRCC3, P4HA3, MCM3, YLPM1, MEMO1, CALM3,
FBXO33, INSC, COPS9, PNP, ANKRD33B, CDS1, CSF3, UBA7, PLAT, PSG3, ANO5, DEGS1, GTSE1, POLA1, ADAM19, PHEX, UBE2NL, RFC2, USP18, PPP2R1B, DLG4, KPNA2, HMGA2, DCAF6, NIPSNAP3B,
EFTUD2, KCNJ13, CNIH3, PGAM1, SPART, ASAP2, DENND5B, CDC25A, RMI2, CERCAM, FGFR1, OXCT1, KIF24, LY75-CD302, ZNF486, MTMR11, TMSB4X, PGP, SEC14L2, ENPP1, PTGS2, DUSP4, ATAD2, CRABP2, LTBP2,
KCTD10, RELT, CEP112, GNB4, CHST12, IGSF3, HLA-DRB5, FGF5, PRKDC, TGFBR2, HDAC8, HJURP, S100A3, ABR, RFX7, GUCY1B1, TUBA4A, G2E3, KHDRBS1, DTX3L, DTL, OSGEPL1, NME7, NUP35, LRP8,
FANCM, ZWILCH, ZFP36L2, CCNB3, NCSTN, HMGCR, CHML, TFPI, DAB2, IFI27L1, FH, NCAPD3, RAD18, PSME3, PSMB3, TXN2, TUBB3, PDCD6, CDK14, TNS1, ERCC6L, CCDC138, GLO1, XAF1, LRCH2,
SC5D, GMNN, PSMB4, PLEKHO1, COX7B, SUCO, MANEAL, ADD2, MANEA, DONSON, IFNK, MFAP5, SMTN, LMNB1, ROBO2, SFN, TUBA1C, EDA, ZFP82, SLIT2, MRGPRX2, TEDC2, MCM2, KDM5B, TMEM98,
ETFDH, TTK, E2F2, RBBP7, GPR27, TRMT2A, UMPS, ARHGAP29, PCDHA1, POLD3, PCNA, KIF14, ACSS2, KLHDC3, ETV1, RAB25, ENTPD7, RIMS2, F3, ALYREF, TRIM21, PNKP, TXNDC16, SLC22A17, LYPLAL1,
TCF19, ADAR, NCAPH, POLR1F, PLK4, SDHC, TIMM23B, SASS6, FAM111A, IFI35, PML, MTX1, RBM45, RAD21, BRWD3, METTL13, MME, PLEK2, NUP50, RANBP17, CPPED1, DKK2, HSP90AA4P, ANXA6, NOP10,
MT2A, SMAD9, ACADM, CENPP, HERC6, TIMP2, PIWIL1, RABIF, DTNA, LMNA, DNMBP, ZNF208, EXTL2, CDCA8, PHIP, NUP155, CENPI, ANXA2, PBK, XXYLT1, ABHD11, SDHA, EID2, PRPF31, ACTN1,
LGALS8, NTM, RANBP1, SRP9, PPARG, CCDC80, HSPA8, RNASEH2A, HLA-DRB1, NNMT, C1QTNF6, PCDHB16, TRDMT1, PRIM1, PCDHB2, CNOT10, RBM11, CHD4, FST, POP7, CRYZ, DSEL, SVEP1, MFSD1, TUBGCP5,
ZNF493, MVK, ACAD9, DYNC1I1, SPICE1, TXNL1, SEMA6A, GINS4, KLHL42, RABGAP1L, NOVA1, NEDD4L, KIFBP, NUF2, THUMPD2, UTP25, PDCD1LG2, ESPL1, ITGBL1, ZNF471, LAMC1, SDCCAG8, MCM8, SMARCA5, DNAH14,
NAP1L3, PLS3, ALDH2, SLC25A46, PSMA6, USP41P, TPM4, SHCBP1, YWHAH, DHX9, DDX60, MNDA, KIF15, CASP7, RBM3, MED11, CDC5L, TSLIG3B, SH3TC2, PEX5L, GINS1, TCEAL1, TLL1, TRMT1L, NLK,
DGLUCY, SLCO1B1, DYNC2H1, DPY19L1, THSD4, PHF11, LDHA, DCLRE1B, KNL1, RBM34, CTNNB1, MIS18BP1, LIG1, CCDC68, TRAF5, APBB1, GALNT12, CHST10, HDHD2, POP1, EDNRA, GPATCH2, ZNF347, VCP, PPP4R1,
SCEL, GAS2L1, PIK3C3, ITGB6, CPA6, LTB, INTS6L, ZNF236, GDF11, SUMO1, LRR1, SLITRK6, BRIX1, TYRO3, PLSCR1, WRAP53, HECTD2, IVNS1ABP, RACGAP1, PLPP2, SPIN4, ADAMTS6, CDIN1, NAA11, CPVL,
STMN1, IGSF9, METTL21A, LIPG, NFE2L3, BTN2A1, RAD1, TFB2M, MICA, ADSS2, VNN1, SLCO4C1, YOD1, SHFL, NRP1, EEIG2, POLE2, LYPD6, CENPE, TADA1, VANGL2, LCLAT1, RRM1, E2F8, DISP2,
CHMP6, TTC12, SQLE, ZFP28, PCLAF, PSG8, PYHIN1, UBA3, EIF2AK2, CHEK1, ZNF91, PCYT2, FLI1, S100A7A, PRKAA2, TMPO, ZNF804A, ADAT3, UBE2N, ANXA2P2, PRORP, DDX24, FIGNL1, NSDHL, SMCO4,
H2BC13, TM4SF1, CLK2, MRPL14, PNPLA3, XRCC6, PRP4K, VPS35L, GBP2, GEMIN6, KIF4A, DAP, RTL8C, CITED4, ALDOA, NUDT1, HLTF, CYP24A1, ARL4C, NLRC5, EIF4A3, MSANTD2, TPGS2, TMEM14A, GSTCD,
CXXC5, KBTBD8, PARG, PARD3B, PCDH20, COPA, MELK, LIPA, SLC25A13, UBE2L3, NEK6, LCMT2, BDKRB2, KIAA0586, CDC27, PCSK9, PTHLH, APOL1, FAM20B, PRKD1, EPHA3, PLEKHH2, PRSS23, ADAM23, GALNT14,
MVD, TK1, TSLIG3A, TFDP3, ARHGAP31, KCNT2, MGST3, ROMO1, RNF2, ATP5MC3, LAMA2, CCDC77, TSNAX, ZNF711, ITPKB, CHEK2, SDF2L1, HELLS, CALM2, ADRB2, FAM89A, SAMD5, GPR161, ACTR2, PDLIM2,
ARSB, SLC1A1, RDX, NDUFB3, AHCTF1, PSMA3, HSP90AA1, SLC25A40, MARCKS, PCDHA11, IFIT1, ZC3H11B, PGM1, HMOX2, SLCO1B7, DEPDC5, IFITM1, SYTL4, RNFT1, PRKAR1B, CHCHD1, PDZD2, TUBA1B, ANTXR2, CDT1,
ZGRF1, HLA-DRB4, EDN1, MYH9, TTPA, TAGLN3, TLR1, RIDA, ATP1B1, EXOSC2, POGZ, STARD13, SLC25A1, MICU2, IARS2, OTUB2, SNRPE, TOP3B, S100A7P3, LXN, GLCE, ZC3H11A, PLCL2, RPS6KC1, TPX2,
NKX6-1, POF1B, COA3, ENO1, PLPP3, ERI1, KLK5, PSMB5, COL4A1, PSMA1, CDK4, TUBB2A, TDP1, TCTN2, MRE11, QRICH1, ORC1, MRPS28, ARRB1, TPI1, PARP1, DHFR, NF2, SATB1, SUSD5,
EVI2B, TOR1AIP2, SP8, MASTL, NFS1, CEP350, CACNA2D1, INTS3, IFIT3, BABAM1, NAALAD2, CISD1, MRPS14, FTSJ3, USF1, ISL1, CTSS, LIN9, ITGA5, CFAP251, GTF2B, MSANTD3, IL7, WDR90, CHAC2,
PCDHB9, BNIP3, CHST2, CDK5R1, AUNIP, DEPDC1, XRCC4, EMP3, CBR1, GGT7, FAM161A, SGK1, DSCC1, WNT5A, ATP5PB, CBR3, ENC1, S100A2, KLHL13, TRMT10A, ARHGDIB, FRY, PKMYT1, ATRIP, CEACAM7,
MLLT11, ATP5F1A, PIGC, STIL, PRMT6, CENPQ, SDC2, RSPO3, KIFC1, CENPW, HAUS8, SKA1, ZNF407, MOXD1, SRRT, CCN1, FUBP1, ACYP1, KBTBD4, DHX15, EXO1, FBXL7, UBE2T, UNG, ZCCHC2,
RASA3, PIK3R3, CC2D2A, IPO9, PCDHA13, ENSA, PCDHB11, ATP6V1D, ARHGEF39, ACTB, UPRT, CAP2, SPTLC3, FSTL1, CENPO, GAS1, SERPINI1, GBA1, CENPF, ILF2, ARHGAP24, KRT6C, RUSC1, SORBS2, SUV39H1,
SNCA, NR2F1, DNAJB5, RPP30, TOMM40L, NUP93, PCDHB10, ALG8, DNAJC12, PIAS2, CYYR1, PGK1, PI4K2B, RTL8A, GEN1, PCDH17, CARD10, TDRKH, HSPA2, UBR7, IFNE, SLC8A1, GOLM1, ELOVL6, TCN2,
KCNK1, MRPL50, ZBED6, CEP55, ATAD5, CCDC18, NEIL3, PCDHAC1, MTBP, TBX3, IFI44L, EDARADD, CENPU, MRPL17, APOL2, RIC8A, UBAP2L, TCF7L1, ALDH1L2, PLK1, ERG28, TMEM97, SLC39A8, ARID4B, MBD2,
FOXC2, ZW10, MYL12B, NHLRC3, MYH10, NOSIP, ZNF143, OAZ2, FADS2, KCNK2, CHTF18, IQGAP3, STC1, TMA7, WNT7A, APLN, TRAF2, HAUS1, CDC6, ACLY, STAC, SLC2A6, ZNF512, NSUN2, GUK1,
UHMK1, DHFR2, GGH, MYBL2, CKS2, APOL6, NET1, MAGEE1, DCBLD2, CCDC28B, EHD4, PCDHB8, MOK, SNRPD3, KRT222, FGFBP1, LIMD2, HFE, RTKN2, COL5A2, CDK2, CARD11, GPC4, TMPRSS15, OAS1,
HROB, LRRC20, COMMD9, IFITM3, HELZ2, MED15, KIAA1549L, BRCC3, FANCB, CDK18, UBE2E3, MCM4, KYAT3, ZNF341, TSHZ1, NIF3L1, LGALS1, LMO2, SLC25A24, SRSF1, NTAN1, MSH6, DOCK1, GPRIN1, SMCHD1,
RNF180, B4GALNT1, BUB1B, MRPL16, TUBA1A, NUAK2, KMT5A, ERH, BEX1, CA9, TMA7B, POLD1, TYMS, TMEM47, SETDB1, LASP1, SDCBP, BIRC5, GBP3, CEP135, PNPT1, FAXC, KRT8, TONSL, HSBP1,
ADGRL2, DDX46, PIAS3, TUBB6, GBP1, MARCKSL1, EPDR1, CHRNA5, SUSD4, ZC3H4, SOX9, MDH1, TOP1, MAPK3, FBN1, PFKFB4, PGAM4, FOXRED2, CAP1, SMS, SMYD2, SMC2, HMCN1, VAMP8, PURA,
MECOM, ALX1, VARS1, SPRY2, PDSS1, MKI67, KNTC1, OASL, MX2, MTHFD1, RNASEL, DKK1, NINL, RECQL4, ILK, SLFN12, SACK1D, PSMD6, FANCD2, DKK3, ACTG1, PRDM10, SPG7, RRP15, DIAPH3,
BAG3, EPN3, ADM, PCSK7, NUBP1, DCAF8, KRABD5, GORAB, UHRF1, NOL11, CTNNAL1, SHROOM4, DCTPP1, SP100, PEA15, CNTLN, ZNF107, SRSF10, GNG11, NAP1L5, UBA6, COL4A2, VIM, DNM1L, GNA15,
CD276, N4BP3, TMEM183BP, TMEM45A, CAND1, OTULINL, TBC1D8B, BCLAF1, ARHGAP18, EIF4E2, IFIT1B, ZNF385B, ZNF878, EGLN3, LPCAT1, ASF1B, MEF2C, XDH, ANKRD44, SLFN12L, TLCD4, NAGK, TIMM23, SLC38A5, AURKB,
MYL12A, LRRC45, PLK2, MLKL, ADAM22, NUDCD1, ZNF729, LRRC71, DTYMK, DCLK1, COX16, H2AX, TENM3, CEACAM5, DNM3, SKIC8, NASP, MCM10, CASP1, INO80C, TACC3, CUTA, VCAN, THEM4, SAMD9L,
CHAF1A, LSS, ZNF367, TFDP1, PSMD13, PCDHB15, SNRPB, CAVIN1, CHFR, APAF1, TPM3, STAT1, VPS72, PGM2L1, CMPK2, KLK9, HMGCS1, CCT3, POLR2L, CENPT, PSD4, VSIG10, ASPH, SNX10, DZIP1L,
ARHGAP33, ZBTB9, ZNF99, MYO7A, POLE, NEK7, VPS45, EIF4ENIF1, TCF4, DEK, CDSN, RAB9B, CDCA5, PSME4, NUP133, GINS2, TMEM183A, CEMIP, POLR2M, DEPDC1B, RFC5, SNRNP70, PKM, HAUS5, CEP78,
RRM2, CAPN2, TICRR, HNRNPU, SOD1, KCTD8, GAS2L3, RASAL2, BACE2, PTPRD, HNRNPD, ZWINT, NRGN, RAD51B, TMEM74, EBP, SRSF2, PRR5L, SLCO1B3, SERTAD4, TAF5, EIF4EBP2, SKA3, HNRNPM, GJB5,
PGRMC1, MAP4, EXT1, GRK5, SLF1, DSN1, PDHB, PAM, CDKN2C, PANK4, RTL8B, PTTG1, BRD9, SUPT16H, DNAJB4, RPL39L, ARHGAP11A, MSMO1, IFI27, ZBTB47, TWIST1, PRKACB, DHTKD1, WDR76, RNF207,
INCENP, FANCG, NIPSNAP3A, SP110, HSPA1A, TIMELESS, FANCI, CTDSPL2, PRPF3, PHTF1, OST4, TREX1, CAMK4, CORO1A, BLM, GAPDH, NLRP3, EVA1A, BTN2A2, MAGED1, TUBG1, NUP160, SAAL1, MRGPRX3, HSH2D,
GRAMD2B, SERPINB8, RFX5, WDHD1, DNA2, SCFD2, KNSTRN, PSMA5, DDX47, CCNG1, SLFN11, PSMC3, DDX39A, ST8SIA4, S100PBP, PDK1, HOXB3, FSCN1, FRG1, VASH1, PPFIA4, LPIN1, LCP1, STAMBPL1, MARCHF2,
IBA57, NCAPG, MYCBPAP, TATDN2, EPSTI1, LRRCC1, NCAPD2, CDCA2, ESCO2, PSMC3IP, STARD3NL, MICB, AKT3, ERI2, SPOCD1, PKIA, WDR37, ZNF804B, ELAVL2, BCCIP, LBR, COL4A4, GUCD1, PSG6, RUVBL1,
TOMM5, ARHGEF40, MSRB3, LDHB, TOR1AIP1, ESRRG, KCTD3, POC1A, ATP7A, FAABTP, CKAP2L, HDAC1, PCDH18, KCNQ5, PCDHB5, ZNF600, BROX, MAMLD1, PSMB2, GSDMC, EPB41L2, BCL2, SCLT1, CTSC, CBX3,
GALNT6, ANGPTL4, NREP, MINDY1, PSG4, NAE1, IGF2R, ENO2, KIF23, PSMB8, DUSP23, ADAMTSL1, FLRT2, PHLPP1, CCBE1, POLA2, CFH, CCND3, E2F1, C1GALT1C1, TDRD7, FUS, EDEM3, ADIPOR1, MCM7,
KIF20B, ZNF722, S100A9, THBS2, MED31, GPR137B, SKA2, KIF18A, LHFPL6, IFI44, NME1, SOBP, HNRNPA2B1, ALPK2, WNK3, S100A10, SPRED3, PLAGL1, PKN3, PEX2, THOC3, BPNT1, ACOX3, AARS2, MPC2,
PLA2G4A, ATP5MC1, IKBKE, COX6B1, VASP, DCPH1, CEP192, MCOLN3, SNRNP25, CCNF, CDCA7, PPHLN1, ALDH9A1, WTAP, CDC20, PHF19, PAQR4, TMTC3, DRC9, SOAT1, PSMA4, C2CD2, CEMIP2, HAT1, NAV1,
IFI27L2, NSMCE4A, CENPN, TLE4, HSD17B7, EFNA1, RRP7BP, ITGB5, VCL, PSMD1, PARP2, NDC80, NUP37, FRMD5, SHPK, IL20RA, SLFN13, SLAMF7, RAD51, NRIP3, TLR6, EME1, RFWD3, FLVCR1, CARD6,
DNER, TNS3, WBP11, S100A8, RTTN, MAN1A1, WDR77, MRPS21, S100A16, CCNA2, ZNF585B, PCDHAC2, MCM6, APOE, ATP8B2, TIMM17A, NECAP2, LDLR, SFR1, HNRNPDL, GALNT2, NCAPH2, BRIP1, PDE6D, BRCA1,
CDC45, ZIC2, NLRP2, CEP128, TCEAL9, TBC1D1, CYB5B, CUTC, CYP2J2, ZDHHC6, PARPBP, SHMT1, ENY2, MYH15, PIGN, TCEAL8, ACOT2, B4GALT6
